# polyhydramnios, megalencephaly, and symptomatic epilepsy

Organism: Homo sapiens
Source: Rat Genome Database disease ontology annotations
Evidence codes: EXP inferred from experiment; IAGP association of genotype and phenotype

A syndrome characterized by polyhydramnios, distinctive craniofacial features, infantile-onset epilepsy, hypotonia, macrocephaly, and global developmental delay that has material basis in homozygous mutation in the STRADA gene on chromosome 17q23.3.

Genes annotated directly (1):
- STRADA (STE20 related adaptor alpha): EXP from CTD; IAGP from ClinVar; IAGP from OMIM; 5 more

Identifier: DOID:0070511
Synonyms: PMSE; PMSE syndrome; Pretzel syndrome
Parent terms: is a autosomal recessive disease; is a epilepsy; is a syndrome; is a polyhydramnios; is a Macrocephaly; is a Psychomotor Disorders
